Organism: Mus musculus
Source: UniBind robust binding sites (part 5 of 8)
Method: ChIP-seq peaks with a well-placed motif match, within 1000 bases of a transcription start site; from most of the collection's experiments

Genes with a site, most supported first, continued:
Mzt1, Gm41230, Mycbp2, Ednrb, Gm49031, Ggact, 4930594M22Rik, ENSMUSG00000115116, Dab2, Gm5468, Trio, Ropn1l, Gm49208, Rpl30, ENSMUSG00000115829, Polr2k, Gm49312, Dcstamp, Gm33251, Mtss1, Sqle, ENSMUSG00000116380, ENSMUSG00000101132, Gm37042, Puf60,
Sharpin, Maf1, Rpl8, 1110038F14Rik, Il2rb, C1qtnf6, Nol12, Nptxr, Tef, Cenpm, Parvg, Nup50, Kif21a, Slc2a13, ENSMUSG00000093529, Gm38144, Rapgef3os1, Slc48a1, Asb8, Kansl2, Drc2, Gm49437, ENSMUSG00000116506, C1ql4, Mcrs1,
1700120C14Rik, Racgap1, Gm17349, ENSMUSG00000115938, ENSMUSG00000037438, Tfcp2, Slc4a8, Tns2, Espl1, Gm49479, Zfp385a, Vasn, Mettl22, Dexi, Prkdc, Mcm4, Lztr1, Smpd4, Prodh, ENSMUSG00000088049, 2510009E07Rik, 9230117E06Rik, Eif4a2, Opa1, ENSMUSG00000116840,
Timmdc1, Igsf11, 4932412D23Rik, Gm49735, Ccdc80, Gm49771, ENSMUSG00000116999, ENSMUSG00000097896, Vgll3, 4930478L05Rik, Cct8, B130034C11Rik, Hunk, Eva1c, Gm49617, Pigp, C2cd2, ENSMUSG00000023795, Snx9, ENSMUSG00000076038, Dynlt1a, Gm6553, Rsph3a, Gm1604a, T2,
Afdn, Gm5165, Gm6712, Lnpep, Zfp229, Casp16, Flywch1, Gm16275, Flywch2, Tbc1d24, Ccnf, Rps2, Snora64, Snora78, ENSMUSG00000090101, Wdr24, Gm16580, Gm26724, Def6, Brpf3, Gm49864, Gm49868, Cdkn1a, ENSMUSG00000117050, Mtch1,
H2-Aa, H2-Eb1, Ppt2, Gm20460, Zbtb12, Lst1, H2-T13, H2-T10, ENSMUSG00000092277, ENSMUSG00000092317, ENSMUSG00000090556, Enpp5, 4930542M03Rik, Rsph9, Abcc10, Zfp318, Ttbk1, Treml6, Gm9191, Plcl2, Plin5, Rpl36, Tnfsf14, Man2a1, Rab31,
ENSMUSG00000097282, Gm20703, Gm16519, Gm31328, Slc30a6, Yipf4, Birc6, ENSMUSG00000117446, Fshr, Gm50079, Snrpd1, Cdh2, Gm15328, Rnf125, Proc, Spata24, Gm50318, Sting1, Gm50199, Zmat2, ENSMUSG00000085289, Sema6a, Gm8594, Slc12a2, Slc27a6,
Rbm22, Slc26a2, Gm26972, Sec11c, Mppe1, Rab27b, Hdhd2, Siglec15, Gm50178, Galr1, ENSMUSG00000117888, ENSMUSG00000089744, Timm21, Fbxo15, ENSMUSG00000117739, Top6bl, Rab1b, Cfl1, Znrd2, Gm50387, Rasgrp2, Slc22a12, Macrod1, Plaat3, Taf6l,
Polr2g, Tmem109, Gm336, Ms4a20, Gm28935, Gm8369, Gm45116, Dock8, Sgms1os1, Papss2, Exoc6, Lcor, Entpd7, Gm24400, ENSMUSG00000117848, Fbxl15, Gm19557, Pdcd4, 4930449E18Rik, ENSMUSG00000110210, Prdx3, Grk5, Gm4242, Phyh, ENSMUSG00000103321,
Gm13291, Hacd1, ENSMUSG00000075525, Mir7655, Mllt10, Msrb2, 4921504E06Rik, Hnmt, Pnpla7, Mrpl41, Nrarp, Abca2, Lcn12, Bmyc, Snora17, Ddx31, Gtf3c4, Gle1, Endog, Gm14487, Tor1a, Fnbp1, Ncs1, Exosc2, Pomt1,
ENSMUSG00000086216, Naif1, Eeig1, Eng, Stxbp1, Stom, Ggta1, Morn5, Ndufa8, Gm44063, Mir5129, ENSMUSG00000099117, Gm13535, Gm37747, Ssb, Metap1d, Agps, Gm13943, Dnajc10, Nckap1, Dusp19, Nup35, Selenoh, Zdhhc5, Aplnr,
ENSMUSG00000085471, Acp2, ENSMUSG00000086206, Chrm4, Pex16, Gm13889, ENSMUSG00000075020, Ldlrad3, ENSMUSG00000074981, Gm28183, Disp2, Mga, Gm28042, Jmjd7, Tubgcp4, Zscan29, Trp53bp1, Ell3, Sord, ENSMUSG00000086416, ENSMUSG00000085797, Dtwd1, Fam227b, Gabpb1, ENSMUSG00000098024,
Mtln, Zc3h8, ENSMUSG00000087528, Nop56, Ubox5, Fastkd5, Slc4a11, Prnd, Gm36967, Mkks, Slx4ip, Gm56450, Gm14062, ENSMUSG00000086450, Gm26165, Gm11688, ENSMUSG00000082313, Naa20, Cst3, Abhd12, Gins1, Angpt4, Sox12, Tpx2, Tspyl3,
ENSMUSG00000083732, Chmp4b, Eif2s2, Itch, Samhd1, Plcg1, Lpin3, Fitm2, Pltp, Pcif1, Ncoa3, Gm11464, Sulf2, ENSMUSG00000085618, Gm25878, B4galt5, Nfatc2, Zfp971, Rps21, Mir3091, Cables2, Dido1, Ppdpf, Gm17308, Gm29137,
Gm43672, Gm37123, Setd7, Foxo1, Supt20, P2ry13, P2ry1, ENSMUSG00000102564, Rsrc1, Mir15b, Mir16-2, Fnip2, Gm42476, Gm16000, Gm26771, Btf3-ps12, Slc25a44, ENSMUSG00000078684, Rusc1, Mir92b, Slc50a1, Gm16048, Gm43774, Tuft1, ENSMUSG00000085250,
Gm22301, Mir8099-1, Gabpb2, Gm16740, Mindy1, Plekho1, Gm20632, ENSMUSG00000105610, Rbm8a, 6330549D23Rik, Gm25009, ENSMUSG00000085754, Gm29560, Ddx20, Gm43329, ENSMUSG00000000562, Kcna3, Slc6a17, Gstm4, ENSMUSG00000088185, Gm43435, ENSMUSG00000106455, Gm42929, Gm42836, Pitx2,
Elovl6, Gm35986, Gm567, Pdlim5, Gbp5, Gbp7, Gtf2b, Pkn2, Gm43646, Gm43612, Clca3a1, Spata1, Gng5, Ifi44, Miga1, Gm11797, Gm11810, Rab2a, ENSMUSG00000086233, Ints8, Gm37355, Coq3, Ndufaf4, Ccin, Tomm5,
Zfp189, Mrpl50, Mexis, Tmem245, Ptpn3, Pole3, 4933430I17Rik, Tnc, Gm11216, Psip1, Ift74, Gm12708, Cyp2j6, Tm2d1, ENSMUSG00000088548, Leprot, Sgip1, Dynlt5, Pars2, Cyb5rl, Mrpl37, Ndc1, Scp2, Zfyve9, 8030443G20Rik,
Faah, Tmem69, Gm26330, Snord55, Rnf220, Ppih, Exo5, Mfsd2a, Inpp5b, Ago4, Gjb4, Tlr12, Gm13033, ENSMUSG00000086850, Zdhhc18, Pdik1l, Zfp46, Pla2g5, Otud3, Iffo2, ENSMUSG00000086159, Padi1, Efhd2, Gm29367, Dhrs3,
Miip, Fv1, Plod1, Angptl7, Faap20, Sdf4, Gm16008, Samd11, Pex1, Rbm48, Akap9, Cdk14, Rundc3b, Gm43214, Slc4a2, Rnf32, Hadha, Hadhb, Mpv17, ENSMUSG00000101678, Gtf3c2, Zfp513, Slc4a1ap, Supt7l, Gm43457,
Slc75a1, Mir3097, Tada2b, Cfap184, Bloc1s4, Gm43701, Gm42555, Qdpr, Pgm2, Gm42564, ENSMUSG00000085363, Tec, Usp46, ENSMUSG00000107061, ENSMUSG00000072852, Rufy3, Mthfd2l, ENSMUSG00000045238, 5430416N02Rik, ENSMUSG00000098711, ENSMUSG00000098793, Gm42690, Mir5619, Cdc7, Dr1,
Pole, Gm17122, Tchp, Cabp1, ENSMUSG00000086849, 4933424N20Rik, Taok3, Gm43785, Oas2, Oas1b, Rph3a, Pheta1, ENSMUSG00000104719, Vps29, Rad9b, Kntc1, Rsrc2, Snrnp35, Rfc2, Pop7, 9130604C24Rik, Gm38232, ENSMUSG00000098690, Card11, Foxk1,
Ap5z1, Fbxl18, Zfp12, BC030343, Smurf1, Rpl21, Pan3, 2210417A02Rik, Fry, N4bp2l2, ENSMUSG00000097321, Ica1, Cftr, Gm13844, Mkrn1, Gm10244, Or9a7, ENSMUSG00000104326, Rny3, Hoxa3, Gm28308, Gm24230, Ggct, Kbtbd2, ENSMUSG00000108080,
ENSMUSG00000108100, Gm23346, St3gal5, Atoh8, Vamp8, Jkampl, 1700065L07Rik, Aup1, Htra2, Wbp1, Gm44287, ENSMUSG00000107926, ENSMUSG00000081669, Pradc1, Add2, Aak1, 2610306M01Rik, D6Ertd527e, Arhgap25, Gm44198, Hmces, Gm26636, Eefsec, ENSMUSG00000107561, Gm44207,
Gm43903, Vmn1r40, Vmn1r43, Vmn1r42, Aldh1l1, Hdac11, ENSMUSG00000107397, Gm45217, Gm44104, Prok2, ENSMUSG00000107558, Ogg1, Gm15492, Or13a1, Gm44154, ENSMUSG00000042087, ENSMUSG00000093105, Bms1, Fbxl14, Slc6a12, C1ra, Tspan9, ENSMUSG00000030363, Clec2h, Gm44243,
Gm44133, Gm43984, Atf7ip, Gm44140, Pyroxd1, Rassf8, Gm43909, Bicd1, Tfpt, Prpf31, Leng1, Gm15929, ENSMUSG00000108712, Ppp6r1, Gm44878, Brsk1, Nat14, Zfp784, Gm45841, Zfp583, Zfp110, 1810019N24Rik, Zfp324, Ube2m, Meis3,
C5ar1, ENSMUSG00000089636, Mark4, Clasrp, Apoc1, Zfp108, ENSMUSG00000108360, Phldb3, Gm4598, Ceacam10, ENSMUSG00000108579, Tgfb1, Numbl, Pak4, Catsperg1, Gramd1a, Uba2, Pdcd2l, Pepd, Gm45096, 1600014C10Rik, Zfp976, Zfp819, Ctu1, Klk1b16,
Gm45122, Bcl2l12, Lin7b, Kcna7, Nucb1, Dbp, Kdelr1, Tmem143, Syngr4, Odad1, Gm45442, Gm32031, Gm44937, ENSMUSG00000094854, Gm7580, Klhl25, Ap3s2, ENSMUSG00000097699, Gm45206, Cib1, Gdpgp1, Pde8a, 3110040N11Rik, Gm45845, Gm45016,
Gm44917, Usp35, Kctd21, Rsf1, Aamdc, Myo7a, Wnt11, Gdpd5, Neu3, Gm7067, Fchsd2, Trim68, Adm, Zbed5-ps, Pde3b, 4933406I18Rik, Gm45017, Nucb2, Rps15a, Knop1, Iqck, Slc68a2, Cdr2, Scnn1g, Ubfd1,
Ears2, Ino80e, Hirip3, Maz, Dctpp1, Zfp747l1, Prr14, Gm39090, Pycard, Gm45205, Htra1, Bub3, Lhpp, Adgra1, Utf1, Pkp3, Gatd1, Polr2l, Phlda2, Tnfrsf26, E230032D23Rik, Mrgpre, Nadsyn1, Pnpla6, Mcemp1,
Gm36956, Mir7654, Rab20, Cars2, Tfdp1, Cln8, Golga7, Eri1, Cldn23, Gm5345, Gm45245, Rwdd4a, ENSMUSG00000110624, Vegfc, Mfap3l, Zfp781a, Mpv17l2, Aprt-ps, Ankle1, Zfp961, Nwd1, Hmgxb4, Nr3c2, Gm45714, ENSMUSG00000094594,
Gm45435, Pkn1, Cacna1a, ENSMUSG00000092826, Man2b1, 1700051O22Rik, Lonp2, ENSMUSG00000110642, Dync1li2, ENSMUSG00000110630, Thap11, Nfat5, Hp, Gm22193, Cog4, Sf3b3, 4933408N05Rik, Sdr42e1, ENSMUSG00000110494, Irf8, Gm37497, 4732419C18Rik, Gm45866, Arv1, Sprtn,
Ntpcr, Cwf19l2, Msantd4, Endod1, ENSMUSG00000111540, ENSMUSG00000111085, Gm24339, ENSMUSG00000077506, Yipf2, Timm29, Rab3d, Gm25346, Arhgap32, Gm38346, Rpusd4, Sir2l1, Arhgef12, D630033O11Rik, Gm24166, Fxyd2, Rnf214, Cadm1, Plet1, Acat1, Rab39a,
Nrg4, Scaper, Gm7435, Pstpip1, Peak1, ENSMUSG00000074284, Scamp5, Cyp1a1, 4930461G14Rik, Cd276, ENSMUSG00000103486, ENSMUSG00000089450, Vps13c, Myo5a, Tmod3, C920006O11Rik, Gsta13, ENSMUSG00000111423, Cox7a2, Irak1bp1, Phip, Bckdhb, Gm36278, Gm39388, 4930554C24Rik,
Nt5e, ENSMUSG00000094179, ENSMUSG00000094263, Zfp949, Atp1b3, Lrrc78, Copb2, ENSMUSG00000051074, Gm28586, Gm37953, Srprb, Gm46999, Nudt16, Hemk1, Ifrd2, Gm16343, Qrich1, Mir191, Gm42432, Mir6236, Als2cl, Stt3b, Azi2, Golga4, Wdr48,
Gm2449, Gm47126, Gm47128, Zfp445, Ccr5, Pqbp1, Timm17b, Gm25481, Maoa, Il13ra1, Gm14541, Htatsf1, Arhgef6, Eola1, Mecp2, G6pdx, Eif2s3x, Maged1, ENSMUSG00000109459, Las1l, Ophn1, Nono, 5530601H04Rik, Magt1, Chm,
Fam120c, Iqsec2, ENSMUSG00000081222, Txlng, Piga, Ofd1, Trappc2, Gm15232, Asmt, Gm37409, Terf1, Rdh10, Gm20587, Efhc1, Fam135a, Gm10222, Gm28439, Gm28438, Hs6st1, ENSMUSG00000102650, Rpl31, ENSMUSG00000097083, Gm8357, Gm16107, Gm18800,
ENSMUSG00000061863, Mars2, Boll, Aox3, Bzw1, Platr12, Gm28981, Creb1, ENSMUSG00000102140, Gm24788, Kansl1l, Acadl, Tns1, Arpc2, Ankzf1, Atg9a, Obsl1, ENSMUSG00000099364, Fam124b, Mff, ENSMUSG00000097564, Trip12, Fbxo36, Gpr55, Gm37152,
Gm37541, Dgkd, Gm36970, Erfe, Kif1a, Pask, Ppp1r7, Gin1, Kdsr, Serpinb5, Serpinb7, Ptpn4, Ccdc93, Gpr39, Gm25384, Gm29597, Il19, Rab29, Gm37676, Pik3c2b, Plekha6, Syt2, Elf3, ENSMUSG00000104145, Zbtb41,
Cfh, Glrx2, Edem3, 2810414N06Rik, Gm28610, Lamc2, Gm28286, Mr1, ENSMUSG00000077419, Gm28694, ENSMUSG00000049881, Rasal2, Gm37638, 2810442N19Rik, Fmo1, Gm37644, Scyl3, Sele, Gm32391, Gpr161, Gm26665, Tada1, ENSMUSG00000095752, Gm37502, Fcer1g,
Usf1, Cd48, ENSMUSG00000103083, Apcs, Ifi213, Exo1, Adss2, Hnrnpu, Coq8a, Gm38293, Gm37431, Cnih3, Degs1, Bpnt1, Rps6kc1, ENSMUSG00000097416, Rcor3, Cd34, Cd46, Syne1, ENSMUSG00000096553, Fbxo5, Lats1, Gm24726, Gm30906,
Gm48324, Adat2, Pex3, Gm24343, Gm48844, ENSMUSG00000019865, Vta1, Gm46188, Hebp2, Slc35d3, Pex7, Map7, Aldh8a1, Raet1e, ENSMUSG00000097053, Gm10825, Gm40614, ENSMUSG00000087400, Arg1, ENSMUSG00000112758, Akap7, Tmem200a, ENSMUSG00000110744, Rnf217, Zup1,
Rwdd1, Fyn, Slc60a2a, Gm31992, Cdk19, ENSMUSG00000038491, ENSMUSG00000111108, Fig4, Ak9, Gm15198, Gm48670, 1700027J07Rik, Gm47389, Hace1, Nus1, Cep85l, LOC100504180, Mcu, ENSMUSG00000071280, ENSMUSG00000091184, Unc5b, Gm36750, Ppa1, Ccar1, Gm32255,
Rtkn2, Ank3, Mrln, Gm48023, Bicc1, Bcr, Chchd10, Vpreb3, Col6a1, Adarb1, ENSMUSG00000064317, ENSMUSG00000112224, Tpgs1, Fstl3, ENSMUSG00000111897, Wdr18, Gamt, Rps15, Mbd3, ENSMUSG00000089228, Mob3a, Izumo4, Dot1l, Sppl2b, Lsm7,
ENSMUSG00000083808, Tjp3, Cactin, Ncln, Gna15, Gna11, BC025920, Hcfc2, 1700028I16Rik, Eid3, Slc41a2, Aldh1l2, Mterf2, ENSMUSG00000112479, Cfap54, 4933408J17Rik, Socs2, Mrpl42, Gm47667, Eea1, Gm48427, Gm33782, Poc1b, Gm48085, Cep290,
Tmtc3, Gm29685, Ptprr, Gm31593, Saxo6, Grip1, Helb, Tbc1d30, Rxylt1, Tsfm, Gm23664, Rdh1, Rdh16f1, Naca, Snord59a, Pa2g4, Pla2g3, ENSMUSG00000084310, Morc2a, Tug1, 4921536K21Rik, Sec14l2, Castor1, Gm11958, Znrf3,
Gm11967, Cobl, ENSMUSG00000085091, Tmem17, ENSMUSG00000085803, Gm12055, Commd1b, Fam161a, Sanbr, Gm23109, Mtif2, Pwwp2a, Gm12153, ENSMUSG00000082116, Flt4, ENSMUSG00000092894, Gfpt2, Mapk9, Rnf130, Canx, Zfp354c, ENSMUSG00000108218, Il4, Irf1, Gm2a,
Gm12246, 4930438A08Rik, Or2t45, Arf1, ENSMUSG00000093572, Zfp867, Aldh3a1, Gm12276, Pigl, Fbxw10, ENSMUSG00000086677, Tmem220, Gm12303, C78197, Mir6406, Aurkb, Mir1934, Gabarap, Phf23, 4930544D05Rik, Txndc17, 4933427D14Rik, Camkk1, 4732414G09Rik, Haspin,
Inpp5k, Ywhae, Ankrd13b, Git1, ENSMUSG00000065676, Slc13a2, ENSMUSG00000086474, Gm17268, Slfn1, Heatr9, Wfdc18, Med13, Gdpd1, Ska2, Prr11, ENSMUSG00000096205, Rnf43, B230206L02Rik, Abcc3, Mrpl27, Cbx1, Gm11572, Kpnb1, Mllt6, B230217C12Rik,
Fbxo47, Gm11630, Rpl19, Psmd3, Top2a, Jup, Klhl11, Rundc1, Gm27029, Ptges3l, Tmem106a, ENSMUSG00000065251, Dhx8, ENSMUSG00000085594, Nsf, LOC115487808, Ace, Dcaf7, Strada, Smarcd2, Pitpnc1, Rgs9, Wipi1, Gm11697, Sox9,
Sstr2, Ttyh2, Gprc5c, Rab37, Nt5c, Jpt1, Snhg16, Snord1c, Jmjd6, Mettl23, Syngr2, Gm20708, ENSMUSG00000085434, Cep295nl, Gm11761, Slc25a10, Dcxr, Tex19.1, Apob, Hs1bp3, Rhob, Sdc1, ENSMUSG00000096940, Gm48774, Mycn,
Nbas, Mir6387, Grhl1, Rrm2, Gm47705, Mir6937, ENSMUSG00000089043, Snx13, Gm34047, Crppa, Gm47859, Gm47954, Hectd1, Gm40884, Brms1l, Slc25a21, Gm24233, Gm527, Sav1, Nin, Trim9, ENSMUSG00000112945, Tmx1, Gm48847, ENSMUSG00000114028,
Gpr135, Mnat1, Sgpp1, ENSMUSG00000112150, S2bpcox16, Synj2bp, Gm17191, ENSMUSG00000091947, Gm48709, Gm805, Cep128, Flrt2, Gm47567, Gm40893, Gm40557, Ttc7b, Ccdc88c, Serpina3n, Hhipl1, ENSMUSG00000097451, ENSMUSG00000091498, Exoc3l4, Mir203, Nudt14, Gm37838,
ENSMUSG00000104452, ENSMUSG00000106420, ENSMUSG00000094075, ENSMUSG00000096150, ENSMUSG00000093765, Gm5441, ENSMUSG00000113259, Gm30239, Ero1b, Gpr137b, Gng4, Gli3, B230303A05Rik, Gm47665, Zkscan3, Nkapl, H4c11, ENSMUSG00000106281, H2bc12, H2ac12, ENSMUSG00000104608, Btn2a2, H3c2, ENSMUSG00000106203, Cmah,
ENSMUSG00000056257, ENSMUSG00000084175, A530084C06Rik, Gm48073, Gm11383, Nqo2, ENSMUSG00000088573, Gm15908, ENSMUSG00000114329, ENSMUSG00000114525, Elovl2, Gm26877, Gfod1, Sirt5, A330076C08Rik, Faf2, Zfp346, Prelid1, Ddx41, ENSMUSG00000114633, Ctla2a, Gm49391, ENSMUSG00000114663, Gm47417, Gm47418,
Fastkd3, Mtrr, ENSMUSG00000113909, Trip13, Brd9, Sdha, Ccdc127, Gm19095, Arrdc3, Gm48566, Polr3g, Mblac2, Mtx3, ENSMUSG00000093106, Gm15907, Gm48730, Btf3, Gm9828, Gm29501, ENSMUSG00000092116, Gm18134, Map1b, Gm26559, Mccc2, Cd180,
Sgtb, Ppwd1, Cenpk, Ercc8, Ndufaf2, Elovl7, Flnb, Fhit, Thoc7, Ngly1, Saysd1, ENSMUSG00000099966, ENSMUSG00000095087, Kat6b, Gm23502, Polr3a, Gm47907, Gm47921, Zcchc24, Rft1, ENSMUSG00000057606, Ercc6, Gm49030, ENSMUSG00000115745, Bmpr1a,
Gm17940, Gm49364, Gm49180, Ero1a, Gm48917, Gm48949, ENSMUSG00000114977, Gm49189, Gm48986, Naa30, Gm37194, Ang2, Arhgef40, Gm16617, Gm49258, Hnrnpc, Trav15-1-dv6-1, Trdd2, Traj34, Traj33, Slc7a8, Ppp1r3e, Emc9, Ripk3, Mcpt2,
ENSMUSG00000101797, Mipep, Mipepos, Gm49298, Rnaseh2b, Mtmr9, Prss52, 4930471C04Rik, Trim35, 1700001G11Rik, Tnfrsf10b, Rhobtb2, 9930012K11Rik, Gm41206, Cysltr2, Sucla2, Ccdc122, Lacc1, Gm49009, Gm9275, ENSMUSG00000115366, Tbc1d4, Lmo7, Rbm26, Gm31072,
1700100I10Rik, Dnajc21, Otulin, Ctnnd2, ENSMUSG00000068964, ENSMUSG00000115685, Gm45924, Med30, Deptor, ENSMUSG00000115200, Gm49212, Has2os, Zhx1, Gm29394, Gm36677, Them6, Gm3454, Sack1h, Iqank1, Scrt1, Arhgap39, Apol7a, Kctd17, Sstr3, Lgals2,
ENSMUSG00000097085, ENSMUSG00000084864, Pdxp, Apobec3, Cbx7, ENSMUSG00000088219, Sgsm3, L3mbtl2, Ndufa6, A4galt, Lncppara, Gm49470, Yaf2, Ano6, ENSMUSG00000097643, 1700031M16Rik, Wnt10b, ENSMUSG00000116223, Spats2, Fmnl3, Smagp, Bin2, AU021063, Atg101, ENSMUSG00000052414,
Atp5mc2, Mir688, Nmral1, Nudt16l1, Gm16861, Nubp1, Ercc4, A930007A09Rik, Spag6l, Ppil2, Klhl22, Scarf2, Arvcf, Gm49597, Gm20615, Psmd2, Ephb3, Magef1, Gm49607, Gm31814, Gm32312, Atp13a4, Lrrc15, Fam43a, Gm49736,
Ubxn7, Mylk, Hacd2, Parp14, ENSMUSG00000084602, Gsk3b, Tigit, Dppa2, Gm26369, Abi3bp, Tomm70a, Riox2, 4930453N24Rik, Zfp654, Usp25, Mir99ahg, ENSMUSG00000084746, Adamts1, ENSMUSG00000116536, Mis18a, Paxbp1, 4931406G06Rik, Gm15966, ENSMUSG00000116782, ENSMUSG00000116834,
Cbr1, ENSMUSG00000116589, Gm49928, B230307C23Rik, ENSMUSG00000097874, A630089N07Rik, Arid1b, Gm26595, Dynlt1c, Tagap1, Pde10a, Gm7177, Zfp943, Zfp942, Gm7072, Zfp13, Prss41, Pdpk1, Eci1, Mapk8ip3, Telo2, Pigq, Capn15, Luc7l, Uqcc2,
Rps10, ENSMUSG00000087387, Gm49804, Srpk1, 1700030A11Rik, Gm16195, Glo1, Ephx3, Cyp4f16, Zfp563, Adamts10, Myo1f, Zfp414, Kank3, ENSMUSG00000092512, AA388235, Hsd17b8, Btnl1, 1110038B12Rik, Gm25744, Lsm2, ENSMUSG00000073415, Vwa7, Ly6g6e, Gm25128,
Gm20442, Atat1, Mrps18b, Ppp1r10, ENSMUSG00000073405, BC023719, Gm20454, Zfp57, Spats1, Aars2, Mrps18a, Polr1c, Yipf3, Dlk2, Dnph1, Srf, Pex6, Ubr2, Tomm6, Tomm6os, Gm49947, Ubxn6, Rfx2, A930002H24Rik, Ralbp1,
ENSMUSG00000117335, Gm49905, Memo1, Strn, Cyp1b1, Hnrnpll, Mta3, ENSMUSG00000117393, Dync2li1, Gm49969, Gm18832, Epcam, Msh2, Fbxo11, Foxn2, Gm6225, Gm7400, Wac, ENSMUSG00000117505, Riok3, Zfp521, Trappc8, Mir6360, Zfp24, Sft2d3,
Stard4, Gm10548, Gm22200, ENSMUSG00000118145, Dnajc18, Pcdhgc5, ENSMUSG00000099488, Mcc, 9130209A04Rik, Hsd17b4, Gm50365, ENSMUSG00000087597, Marchf3, C330018D20Rik, Cd74, Napg, Gm37643, Impa2, Mex3c, Mapk4, Gm9925, Gm26014, Epg5, Ssh3, Dpp3,
B4gat1, Gm50388, Tsga10ip, Gm25432, Mus81, Tigd3, Dpf2, Gm42067, Capn1, Syvn1, Tm7sf2, Ehd1, Gm14963, Gpr137, Bad, Vegfb, Zfta, Zbtb3, Prpf19, Glyat, Gnaq, Gna14, Vps13a, ENSMUSG00000046388, Ak3,
Il33, Uhrf2, Gm50257, Ifit1bl1, A830019P07Rik, ENSMUSG00000117990, ENSMUSG00000114235, Tnks2, ENSMUSG00000089397, Fra10ac1, Noc3l, Hells, R3hcc1l, Gm50194, ENSMUSG00000025194, Ndufb8, Slf2, Lzts2, Oga, Actr1a, Trim8, Gm50339, Neurl1a, Gm26085, Gm16299,
Prpf18, Gm28641, Atp5f1c, Kin, Gm37975, Ankrd16, Fbh1, Gm38257, A930004D18Rik, Skida1, Abi1, Il36g, Ehmt1, Zmynd19, Phpt1, Rabl6, Camsap1, Dnlz, Inpp5e, Pkn3, Sh3glb2, Qrfp, Plpp7, Dnm1, Ptges2,
Cdk9, Mir2861, Mir3960, B3galt9, Ttll11, Zbtb6, Rabgap1, Strbp, Lhx2, Psmb7, Rpl35, Arhgap15, Acvr2a, Epc2, ENSMUSG00000085357, Lypd6, Gm13488, Rnd3, Gm13495, Arl5a, A430018G15Rik, Arl6ip6, Prpf40a, Pkp4, Dpp4,
Cers6, Mettl8, ENSMUSG00000085439, Sp3, Hoxd1, Mtx2, Ift70a1, Btbd18, Cnot12, Or4c52, Or4c3d, Pacsin3, Cstpp1, Slc35c1, Gm13792, Caprin1, Cd59a, Hipk3, Dnajc24, Lpcat4, Meis2, Plcb2, Knstrn, Chst14, Gm25857,
Vps39, Stard9, AV039307, Ctxn2, Secisbp2l, Dusp2, Gm14010, Gm10762, Mrps26, 4930473A02Rik, Ndufaf5, Esf1, Macrod2, Kif16b, Pcsk2, Pcsk2os1, Gm5535, Kat14, Pet117, Polr3f, Dzank1, Crnkl1, Cfap61, Nxt1, Nsfl1c,
Snph, 6820408C15Rik, Zcchc3, Hck, Nol4l, Snta1, Rpl5-ps2, Gm14215, Ahcy, ENSMUSG00000109877, Ncoa6, Gm14173, ENSMUSG00000076230, Ndrg3, Ppp1r16b, Zhx3, Gm14254, ENSMUSG00000053353, Semg1, Slc35h1, Eya2, Trp53rkb, Stau1, Znfx1, Zfas1,
ENSMUSG00000098430, Pard6b, Zfp217, Rbm38, Stx16, Gm14418, Zfp970, Lsm14b, Psma7, Ss18l1, Slc17a9, Zfp512b, Pcmtd2, Gm16685, Zfp639, Fxr1, Gm43077, Atp11b, ENSMUSG00000085655, ENSMUSG00000083388, Gm12532, Gm37465, Gm43804, Spart, Commd2,
ENSMUSG00000105226, Gm36985, Ssr3, ENSMUSG00000048916, ENSMUSG00000103718, Pdcd10, Gm24150, 4930589L23Rik, Fcrl5, Etv3l, Pear1, Hdgf, Gpatch4, Mtx1, Thbs3, Chrnb2, Ints3, Npr1, Ilf2, ENSMUSG00000105819, Gm37752, Them4, ENSMUSG00000084846, Mtmr11, Gm22027,
Gm42743, Gm20628, H2bc18, Polr3gl, Ankrd34a, Nudt17, Rnf115, Polr3c, ENSMUSG00000106227, Ttf2, Trim33, Dclre1b, Ap4b1, Gm43064, Gm43328, Gm43331, Rap1a, Wdr77, Atp5pb, Gm42890, Gm43071, Eps8l3, ENSMUSG00000089664, Mybphl, Cfap276,
Elapor1, Prmt6, ENSMUSG00000105509, Rtca, Ptbp2, Cnn3, Slc44a3, A530020G20Rik, Gm43568, Arln, 4933405D12Rik, Gm17225, 9830132P13Rik, Papss1, Gm22322, Bdh2, Nfkb1, Ppp3ca, Gm43691, Kyat3, Clca3a2, ENSMUSG00000105619, Ccn1, ENSMUSG00000097183, Adgrl2,
Gm43573, Gm10287, Gm25056, ENSMUSG00000105023, Cryz, Tyw3, Depdc1a, Plag1, Chchd7, Gm37689, Nsmaf, Ccne2, Rad54b, ENSMUSG00000080663, ENSMUSG00000083872, Rngtt, Gm11934, Rars2, Orc3, Ifnk, 4930509K18Rik, B4galt1, Nol6, Ube2r2, Galt,
Ccl27a, Pigo, Cd72, Aldh1b1, Tex10, Cavin4, Pgap4, Ctnnal1, Mir3095, Gm12593, ENSMUSG00000081755, Zfp37, Orm3, Rasef, Bnc2, Mir491, Gm13273, Gm12610, ENSMUSG00000085377, Hook1, Gm12852, Gm12705, Cachd1, Gm12798, Dnai4,
ENSMUSG00000085581, Zyg11b, ENSMUSG00000028698, Hpdl, ENSMUSG00000094405, Slc6a9, Ipo13, Foxo6, Heyl, Sf3a3, Ago1, Phc2, Ythdf2, Trnau1ap, Atp5if1, ENSMUSG00000081647, Ppp1r8, Selenon, Gale, Lactbl1, ENSMUSG00000089199, Hspg2, ENSMUSG00000081838, Pramel12, ENSMUSG00000028590,
Pex14, Gm23405, Dnajc11, Wrap73, Ints11, Cptp, Agrn, ENSMUSG00000111895, ENSMUSG00000105800, Fam133b, Cldn12, Napepld, Pmpcb, ENSMUSG00000096832, ENSMUSG00000095205, ENSMUSG00000106133, Gm19088, Galntl5, Rbm33, Mapre3, ENSMUSG00000106229, Nrbp1, Gm10463, Gm43312, Add1,
Mir7036b, Afap1, Gm40318, ENSMUSG00000107259, Gm42711, Gm42462, Bst1, Ppargc1a, ENSMUSG00000106808, Gm17977, Gm43836, Tlr1, Fam114a1, Mir574, Gnpda2, Gm7467, Exoc1, Srp72, Odaph, Cdkl2, Gm8041, Gbp11, Gm22557, Gm26692, ENSMUSG00000105421,
Dipk1a, ENSMUSG00000072769, Slc49a3, Pus1, Myo1h, 2210016L21Rik, ENSMUSG00000086054, Hnf1aos2, Sirt4, Hspb8, ENSMUSG00000093041, Gm42917, ENSMUSG00000104872, Anapc5, Rnf34, Rhof, Lrrc43, Clip1, Gm43797, Abcb9, Ccdc92, Zfp664, Dhx37, Aacs, Gtf2i,
Gm43372, Tbl2, Rhbdd2, Por, Hspb1, ENSMUSG00000092402, Ap1s1, ENSMUSG00000029720, Spacdr, Gm43495, Mblac1, ENSMUSG00000089783, Gm43645, Trappc14, 6330418K02Rik, Prkar1b, Dnaaf5, ENSMUSG00000086873, Psmg3, Gm26938, Gm43195, Brat1, ENSMUSG00000093344, Sdk1, Spdye4b,
Rbak, Rac1, 4930573C15Rik, Gm42788, N4bp2l1, Casd1, Asb4, 1700019G24Rik, Gm43961, Phf14, Samtor, ENSMUSG00000096522, Gcc1, Snd1, LOC118567373, Mir29a, Gm14532, Plxna4os1, Hipk2, Adck2, Mrps33, Agk, Tas2r108, Ccdc126, Gm4761,
Igkv10-94, Mrpl35, Immt, Gm44771, Gm45145, ENSMUSG00000079511, Ccdc142, Dctn1, Dysf, Gm44011, Spr, Sfxn5, Gm44089, Gfpt1, Efcc1, Gm44210, Gm45140, Rpn1, Mgll, Plxna1, Txnrd3, Vmn1r-ps26, Xpc, Lsm3, Suclg2,
Gm44107, Gm44116, Crbn, Cidec, Brk1, Ghrl, Gm44033, Tsen2, Gm44103, Gm18485, Rassf4, Csgalnact2, Cacna1c, Dcp1b, Pex26, Tuba8, Mfap5, Apobec1, Ptpn6, Tpi1, Pianp, Iffo1, Tigar, ENSMUSG00000106843, Tulp3,
Gm26770, Rhno1, Klrb1c, Gm47861, Klrk1, Ybx3, Lockd, Gm36582, Pde6h, Ldhb, St8sia1, ENSMUSG00000107802, Sspn, Itpr2, Fgfr1op2, Ints13, Ipo8, 2610017A05Rik, Gm5340, Pira2-ps1, Gm44881, Zfp580, Gm36371, Peg3, Usp29,
ENSMUSG00000098657, Zfp128, Sae1, Fbxo46, Bcl3, Rab4b, Zfp974, Ech1, Spred3, Tbcb, Polr2i, E130208F15Rik, Arhgap33, ENSMUSG00000104113, Scgb1b1-ps, Rhpn2, Cep89, Faap24, Pdcd5, Gm44573, AW146154, Gm20449, Siglecf, Siglecg, Klk1b1,
1700028J19Rik, 2410002F23Rik, Gm28496, Gm15517, Gm18905, Pold1, Rras, Snord35b, Pih1d1, Aldh16a1, Gm45564, ENSMUSG00000110357, Nomo1, Uevld, E2f8, Tm2d3, Snrpa1, ENSMUSG00000109039, ENSMUSG00000109329, ENSMUSG00000086628, Gm28744, Slco3a1, Aen, Kif7, Plin1,
Sema4b, Ttll13, Ngrn, Sec11a, Gm44899, Cpeb1, Whamm, Mex3b, ENSMUSG00000109383, Tmc3, Tmem126a, Gm44907, Snord15b, ENSMUSG00000109002, Gm18959, Kcne3, Ppme1, C2cd3, Gm3200, Arap1, Gm45548, Gm45319, ENSMUSG00000093388, Gm45312, Art5,
Or52b4, Or52f1-ps1, Trim34a, Trim12a, Gm15133, Trim12c, Rrp8, Ilk, ENSMUSG00000086414, Snora3, Ipo7, Gm45819, Syt17, Tmc7, Gm44550, Gm44901, Sbk1, Taok2, Kctd13, Sez6l2, Asphd1, Kif22, Zfp688, Srcap, 1700008J07Rik,
Dhx32, Fank1, Nps, Bnip3, Irf7, Prr33, ENSMUSG00000099240, Shank2, Mcoln1, Arglu1, Lig4, Gm32540, Gm45042, 9530052E02Rik, ENSMUSG00000084783, Naxd, Gm45592, Gas6, Upf3a, Slc25a15, 1810012K16Rik, Gm15346, Gins4, Htra4, Plekha2,
Gm39147, Plpp5, Gm8291, Lonrf1, AI429214, Fat1, ENSMUSG00000110409, Pdlim3, Helt, Gm45244, Casp3, Primpol, Cbr4, Klhl2, ENSMUSG00000110594, Zfp964, Homer3, Klhl26, Rab3a, Mrpl34, Bst2, Pgls, Eps15l1, Gm45779, Tmem184c,
Gm8079, Il15, Ptger1, Mir1199, Brme1, Cc2d1a, Nfix, 4921524J17Rik, Gm27168, Gm6658, Amfr, Bbs2, Cx3cl1, Adgrg5, Gm45702, Setd6, ENSMUSG00000110661, Cbfb, Hsd11b2, Dpep2nb, Sntb2, Rps18-ps3, Psmd7, Zfp612, Wwox,
Cox4i1, Emc8, Gm27021, ENSMUSG00000097637, Drc4, Gm45865, 2310022B05Rik, Ttc13, Fam89a, Gm32856, Gm48674, Cfap300, Bkgd, Taf1d, Icam4, Gm47079, Cdc37, Cnn1, Acp5, Rp9, Gm47716, Prdm10, 4930517E14Rik, Gm25630, Or8g25-ps1,
Gm48710, Mir100hg, Sorl1, Arcn1, Cep164, Pcsk7, Gm47544, Sik2, Pou2af1, 2010007H06Rik, Pou2af3, Gm6980, Ireb2, Fbxo22, Rcn2, Tspan3, ENSMUSG00000097111, Gm36940, Gm47175, Imp3, Cox5a, Ubl7, Neo1, Larp6, Anp32a,
Dis3l, Dennd4a, Gm47350, Mtfmt, Rbpms2, Trip4, Ppib, Gm15563, ENSMUSG00000074232, Gm18587, Mir3109, Gm28731, Gm47233, Myo1e, Rnf111, Gm19353, Gm44503, Dnaaf4, ENSMUSG00000091147, Lca5, Gm22830, Rwdd2a, Pgm3, Tmed3, Mir6386,
Gm5370, Dipk2a, Mras, Slc35g2, Msl2, Trf, Nphp3, Gm33054, Acp3, Mrpl3, Manf, ENSMUSG00000090207, Zmynd10, ENSMUSG00000102300, Hyal2, Hyal3, Rbm6, Gm20661, 4921523L03Rik, Amigo3, Klhdc8b, ENSMUSG00000092915, Cdc25a, Scap, Gm42470,
Prss46, Tmie, Cripto, Gm10030, Gm43814, Gm47950, Ccr4, Dync1li1, Cmtm7, Cmtm8, Cmc1, Gm17399, Gm47043, Gm24044, ENSMUSG00000082356, Ulk4, ENSMUSG00000110863, Ccdc13, Gm47111, Tmem158, Mir500, Usp27x, Gm14379, Syp, Gpkow

Transcription factor: Jun (Jun proto-oncogene, AP-1 transcription factor subunit)
